myofibrillar myopathy 4
Mus musculus, Alliance of Genome Resources disease annotations

A myofibrillar myopathy that has material basis in heterozygous mutation in the ZASP gene on chromosome 10.

Identifier: DOID:0080095
Synonyms: MARKESBERY-GRIGGS DISTAL MYOPATHY; MFM4; zaspopathy
Parent terms: is a autosomal dominant disease; is a myofibrillar myopathy
Evidence codes: IEA electronic annotation

Associated genes (3):
- Ldb3 (LIM domain binding 3): implicated via orthology, IEA based on LDB3 (Hsa), Zasp52 (Dme)
- Pdlim5 (PDZ and LIM domain 5): implicated via orthology, IEA based on Zasp52 (Dme)
- Pdlim7 (PDZ and LIM domain 7): implicated via orthology, IEA based on Zasp52 (Dme)
